Organism: Bos taurus
Source: Gene Ontology annotations
Aspect: biological process
Evidence codes: IBA biological aspect of ancestor; IEA electronic annotation

Genes annotated directly (2):
- SCAF4 (SR-related CTD associated factor 4): involved in, IBA; IEA
- SCAF8 (SR-related CTD associated factor 8): involved in, IEA

GO term: negative regulation of termination of RNA polymerase II transcription, poly(A)-coupled
Any process that stops, prevents or reduces the frequency, rate or extent of termination of RNA polymerase II transcription, poly(A)-coupled.
Identifier: GO:2000805
Parent terms: is a negative regulation of termination of RNA polymerase II transcription; is a regulation of termination of RNA polymerase II transcription, poly(A)-coupled
Regulates: negatively regulates termination of RNA polymerase II transcription, poly(A)-coupled
